Structure: infraorbital lateral line
Species: Danio rerio
Database: Alliance of Genome Resources curated wild-type expression
Description: One of eight distinct lateral lines in the 4-day larva consistingo of four neuromast that are positioned inferior or posterior to the eye A sensory system on the surface of the fish, consisting of small sensory patches (neuromasts) distributed in discrete lines over the body surface. The lateral line system is stimulated by local water displacements and vibrations, and detects propulsion of the fish through the water, as well as facilitating shoaling, prey capture, and predator and obstacle avoidance. (See Anatomical Atlas entry for lateral line by T. Whitfield.)
Identifier: ZFA:0000524
Synonyms: infraorbital line
Parent terms: is a anatomical entity; is a lateral line; part of anterior lateral line
Child terms with annotated genes: infraorbital lateral line neuromast (11)
Aspect: zebrafish anatomy

Genes expressed here (2):
- plxnb2a.1 (plexin b2a, tandem duplicate 1): (Hatching:Long-pec, RNA in situ) PMID:20737504
- calb2b (calbindin 2b): (Larval:Protruding-mouth, RNA in situ) PMID:28396290

Further genes annotated to more specific terms (11):
ndrg3b hspa5 hnrnpaba tmem184a stat3 gmds pabpc1b s100t zfp36l1b atp2b1a vgll4b
